H3K27me3 cardiac mesoderm hg19 (part 1 of 2)
Homo sapiens, Enrichr library ENCODE Histone Modifications 2015

Set type: genes marked by a histone modification in a cell type, from ChIP-seq
Resource: http://genome.ucsc.edu/ENCODE/downloads.html

Genes (3483):
MIR503HG, CACNA1B, UBE2D4, NPY1R, TMEM238, MOXD1, DKK2, SORCS2, IGFBP5, KLHL1, APBB1IP, NPPB, ITGA6, ITPRIPL1, SGK1, MFSD6L, OLIG3, PCDH10, CFAP161, CACNA1C, LOC400550, OPCML, FFAR4, ARHGEF26-AS1, C1orf87,
SGPP2, STXBP6, NRROS, CCNI2, RPRML, TMEM154, DGKG, GGTA1P, CLDN11, MIR210, STK3, FOXD3, DSCAM, TSPAN2, KREMEN2, JAG2, FUT2, FAM3B, FRY, RTL8B, NEXMIF, LOC100287314, IL10RA, MIR4792, THBS4,
MADCAM1, MTNR1B, CRACDL, PRKAG2, FERD3L, ARHGEF4, UCHL1, PRR16, HOXD12, PLAU, LOC285548, KCNQ1, CNTN5, LOC284395, NGFR, PAX3, GPR12, MAN2A2, EGFLAM, GFRA3, SLC60A1, TMEM132E-DT, SLITRK3, TACR1, CLEC11A,
CDX2, ZCCHC12, LOC728989, KCNQ3, CD1D, HCN4, SFRP2, BMP3, KCNIP4, FAAH, SMPDL3A, CNFN, LYPD1, STEAP1B, LOC646862, ALOX15B, GRIN2D, RETN, ABCA15P, CNIH3, MMP23B, CDH4, SLC25A48, MARVELD2, VSIG10L,
FAT4, CIBAR1, BIRC3, ANKLE1, CFAP69, C20orf203, GMPR, LMO1, KIRREL3, FAM110C, TMEM277P, LOC729678, RASD2, PIGS, LOC100506421, DUOXA1, FADS6, COPZ2, LOC100289178, LOC153684, FAM215A, RASGRF1, ARHGAP10, AVP, FBLN5,
C8orf34, ALX4, ABCA2, CXXC4, GFI1, ADRB1, ADAM11, VWA2, C1QL2, PRKG1, CCDC88C, CCDC63, GRIN3B, PM20D2, HEMGN, C9orf50, ZHX2, GIMAP5, NOD1, NTRK2, RORB, HTR6, PLPP2, PAX8, EFEMP1,
IFIH1, FOXI3, SP7, SMIM10, ANKRD42, OBI1, MIR125B1, OSBPL5, CHST8, TMEM178A, RASGRP1, FGF17, CHAD, WT1, OXT, LRRCC1, CACNG4, NUDT19, DCHS2, KIF26B, SAMD5, ADAMTSL3, CHRNA3, LOC338651, TSSK3,
KLHL14, GLS2, TLCD4-RWDD3, SMAGP, SPTSSB, SAMD11, PTH2R, UBXN10, RASGRP2, RIPOR2, RTN4RL1, NQO2, MIR147B, PFKFB2, LOC100130581, MIR4526, FAM111A, SLC1A2, ASB13, LIMCH1, CAMKV, ZRANB2-AS1, GAD1, CHD5, PIK3CD,
MCHR2, QRFPR, SCGB3A1, MPPED1, SMIM43, CCDC178, CLIP4, PCED1A, SLC22A15, MCOLN2, TTBK1, SLC27A2, MLF1, PTPRO, HAND2, RFTN2, CD177, ZIC5, BMP6, BCL11A, FGF14, GABRG3, NPAS2, RAB37, RGMA,
ONECUT1, TLX1, DHDH, LGI3, RFX8, LOC100287482, MFSD1, CDKN2C, RIBC2, CHST9, TUBA4A, IRF8, CRACR2B, GABRA1, FAM81A, BCAN, GALR2, RRAD, CHP2, FAM120A2P, DUSP15, LOC285547, DPY19L2, LRRC4, COL5A3,
ARRDC2, CHRNB2, ARHGAP40, PROKR1, ADAMTS17, ITPKB, ANXA3, POU3F2, RASSF10, MIR193B, PPP1R3G, AURKC, CCDC184, ABHD6, CDKL1, MBNL1, GABRG1, KY, OTX2-AS1, HAP1, KCNS1, RFTN1, MIR9-1HG, CLDN9, PRLR,
MCIDAS, TINCR, NKX1-2, WNT11, SATB2, PTCHD4, ZYG11A, THSD1, WIF1, GATA2, TCEA2, SIGIRR, ACOT12, CHRNA4, RTL4, TMEM196, RHBDL3, P2RX5-TAX1BP3, SLC9A5, STK32C, LOC100294362, DLX1, CD38, COXFA4L3, TFAP2D,
IKZF1, L3MBTL1, KCNA1, BMP8B, AGAP2-AS1, SLC9B2, UTF1, GDNF, ABHD14B, LOC100287216, LMTK3, CARTPT, FOXQ1, PPP1R36, WNK4, SIX3, OTX2, KLK4, LOC100128264, STMND1, FXYD6-FXYD2, NEK5, NEUROG2, A4GALT, DCAF12L1,
BMP2, OSR1, MIR596, CLSTN3, PHLDB3, TFPI2, MBP, CTDSP1, DGKH, BCL6B, CKB, COL26A1, NCR3LG1, NLRP6, LOC100127983, IL27RA, PLCB1, CLGN, PLAGL1, C1orf115, APBB1, DYSF, JPH2, SLC5A2, HOXA11,
SLITRK5, ZNF385D, PCDH7, TMEM45B, EHBP1L1, STAT5A, SEPT5-GP1BB, PRRT4, IFI30, HHIPL1, MGC12916, DRC11, DUSP9, CCDC140, GUCY2D, UCN, PAK3, GLDN, IGFBP3, DGKZ, PPM1N, THBS2, FBXO39, SYT1, BHLHE23,
ERG, CPLX3, PPP3CC, LOC399815, EDDM3B, RYR1, ARHGEF7, DEGS2, FLNA, LY75-CD302, IRAK3, GALNT17, ZFP3, SLC6A2, ZNF284, CDCA7L, POPDC1, NICOL1, CDH6, DPYSL3, MCF2L, LACTB2, PTCH1, NPY2R, DTNBP1,
OVOL2, SIM2, KCNS2, KCNK4, AMN, NALCN, COL4A3, N4BP2L1, KCNJ8, LRRK1, FOXE3, PYDC1, MYZAP, DLX4, PTGER4, ZDHHC22, MIR1247, MBNL3, C2CD4D, S100A6, DRC5, LRTM2, BMP4, CD274, BTG4,
CDA, FUT4, CADM4, SEMA4A, MYO3A, EPHA3, SHH, LOC151174, SPATA6L, CACNA1G, SPTBN4, SLC44A5, CASC15, C14orf132, SH3PXD2A, TENM4, GRM8, MYO1C, SCTR, SGSM1, LRCH1, TNFRSF10A, LOC100128811, C2CD4A, RASGRF2,
COLCA1, SYT6, KCNA6, ABCC3, SLC52A1, LOC728012, TLX2, PTPRT, ARVCF, CD44, EMB, SCCPDH, NPW, TENT5A, LOC100507421, GPR135, TMEM51-AS1, GNG10, KCNK6, KLHL13, DLX6-AS1, ITPRIPL2, KLF14, CYP4X1, SLC45A3,
LOC113230, FLJ16779, KCNJ2-AS1, CCKBR, SMARCA2, LTK, FLT3, CATSPERZ, KCNH8, ABCG2, GRHL2, EREG, HOMER2, LOC100288432, TMEM130, KCNK12, TLX1NB, TMEM170B, COL23A1, AQP4, FBLN7, EYA1, AOX1, TPPP3, GIPC3,
BEST4, MIR1258, PRRG4, ATP2C2, SDR16C5, GNAS-AS1, RBP4, PIWIL2, IL15, HCRTR1, MIR3936HG, FAIM2, SLC43A1, DUOX2, CYRIA, LAMA2, FBXO41, TRPM6, AQP4-AS1, SCP2, CPNE9, LOC284798, BRINP1, LRAT, GPR78,
HBM, GPR137B, SHISAL2A, TMEM61, SYTL4, MAD2L2, PRDM13, PTHLH, EPB41L4A-DT, MATN2, LOC100287616, FGF19, NT5C1A, PAX1, PTGDS, UNCX, SYT13, MCF2L2, TERT, CASZ1, MT1L, PRSS12, PMP22, GABRB2, ADAMTS15,
ACTA1, FGF20, MIOX, LBX1, NSFL1C, ANK1, PALD1, RUBCNL, STMN2, RHPN1, ABCC8, NTNG1, GSX2, SLC17A7, NEURL1, MGLL, HNF1B, CLDN1, FUCA2, COL12A1, LRRC26, RET, KIRREL3-AS3, DPYSL5, ARHGEF3,
DIRAS3, MPP3, NIPAL4, RHBDF2, RAMP1, CLDN23, SLC1A3, SYNDIG1, SCD5, ADAP2, DTNA, BLVRA, NEUROD1, TRIL, CACNG7, LIPJ, ANKRD29, TBXA2R, C1QTNF12, CACNB3, FIGLA, SLC9A2, PLAUR, DOCK9, CNGA3,
DMRT3, PAX4, CPLX2, CHSY3, FAS, GALNT8, LOC401022, CLPSL2, GPRIN3, GCLC, PDZRN4, LOC100506783, ARHGEF37, LRRN4, FAM24B-CUZD1, NEBL, LGR5, P4HTM, MAPK11, NKX6-3, SLC8B1, HOTTIP, TRABD2A, IL6R, HSPB6,
ARX, MT2A, EVX2, CDH8, RESP18, SPHK1, GSG1L, NKD2, RIMKLA, LOC100499489, CFD, AZIN2, SIM1, NRK, PDX1, SIAH2, ARHGEF28, SRRM4, MME, CPNE4, LOC648809, NGF, KCNQ5, GJD3, HAPLN1,
OLIG1, SNX32, BMP8A, MGAT5B, MAN1A2, CBLN2, FAM181B, VWDE, CXCL12, EGFL6, REEP5, FOXE1, MIR378D2, PCSK2, CEBPA, LOC100133311, PROB1, PFN3, MFSD2B, LOC100190938, FAM184B, COL11A1, PEAK3, FXYD3, SLCO4A1,
PRR18, LINC00485, RGS9, CDX1, SLC30A3, KLRG2, CSMD2, GAL, CR2, NPR3, SVEP1, TJP2, SGMS2, NIPAL2, MYF5, MALL, SCRT1, IL36R, MIR34C, CCDC122, CRISP2, FLT4, DLL3, PDE4A, PAX6,
CYP2A6, SLC9A3, MIR3649, LOC643037, MIR9-1, C1orf53, TIFA, GRAMD2A, RING1, FNDC5, LTBR, FOXD1, ALOXE3, RARRES2, ATOH7, NODAL, LINC01621, TLCD5, RAD51L3-RFFL, OTOP1, NR2F2, DYDC1, NEFL, CNRIP1, OTX1,
NCALD, GUCY1A1, GALNT9, ARNT2, LTF, OAS3, HAS1, HMCN1, PCDH20, LOC389023, BDNF, ZHX1, SUSD1, GNMT, SPIB, LITAF, DLG3, IRF5, RTBDN, LOC100507588, ADGRA1, CDH22, GPR150, TIMP4, TTLL9,
WNK2, PKD2L1, SDK2, RUBCN, SLC15A3, EMILIN3, PLTP, GRIN3A, PRKCG, CXCL5, SHISA7, HSPA4L, LINC02897, SCN2B, ALKAL2, ZNF777, FOXD4, ASCL2, RCAN2, SLFN11, CHRNB4, MIR449A, PTN, ETNPPL, TLE1,
EOMES, PLA2G7, KDF1, MARCHF1, IGSF21, MT1DP, ADAMTS18, KCNN2, MOB3C, PCDHAC1, CNTNAP4, MYO15B, TRPC6, REEP1, CLXN, HES7, SLC6A3, LMX1A, PMEPA1, SHOX2, ZFPM2, LILRB2, HOOK1, PCDH19, CCNA1,
MCFD2, LRRC56, OPRM1, CARMIL2, BTAF1, LOC647323, CADM2, ACTL6B, TUBB4A, MYRIP, ASIC4, CHRDL1, MARK2P9, RASAL3, GALR3, C10orf67, DRAM1, MGC16275, C1QL3, PARD3B, MIR124-3, PTPN3, LOC100126784, GFOD1, HLA-L,
NOXO1, LINC02716, VASH1, B3GNT7, FLJ45983, LOC648987, RASA4CP, GAREM2, CLCF1, SNAP91, EGFEM1P, LONRF2, HSBP1L1, MDFIC, SPATA18, AP1S3, ADORA2B, GJD2, EPHA5, GRIA4, RNF144A, SEZ6, ZIC1, TCF21, DGKA,
NRGN, PCDHAC2, TDRD7, NDP, ANTXR1, CGAS, LOC401074, EGR1, CPNE7, ZFHX4, MIR181C, SLC26A5, TRIM2, RNF220, SOX3, PDE4DIP, CYB5R2, MIR219A2, EPN3, GPR63, GP1BB, SYTL2, FOXP2, KIAA1755, LTBP2,
FREM3, ADRA1A, LOC729178, SEPTIN9, FRMD4B, ABCG4, KIF19, TDRD5, EXO5, TBC1D1, FLRT2, CCND2, LINC00473, TMEM108, DDIT4L, MSC, CDH3, CORO6, FBXO25, GPRIN2, VAV3, OPRD1, CHRDL2, LACC1, PAQR8,
GOLM1, GAS6, ADGRB2, WHAMMP2, FERMT1, TGFB2, NGB, MYH11, LINC00954, STUM, NXPH3, AMIGO2, CRY2, DMTN, NXPH4, LOC100132111, LITATS1, MAL2, IGSF9, ACSS1, SCN5A, XKRX, PODN, KRT7, LSR,
FAM131B, OXGR1, GPR68, L1TD1, NRG1, INSRR, KCNH6, SCNN1G, DPYSL2, PLAAT3, LOC389332, FBP1, OCLN, CWH43, MBNL1-AS1, HOXA5, ARL10, EYA4, ADGRL4, DRGX, MIR4634, CRTC3, THBS1, CRISPLD2, CABLES1,
CHSY1, VDR, AHNAK2, EPCAM, P2RX2, C3orf80, TRADD, NPR1, IL1RAP, GRAMD1C, VWA3B, C11orf96, KCNJ3, IFITM10, RIPK3, CRMA, LINC00466, SYT9, NHLH2, SLFN12L, GABRQ, ARHGEF25, SYPL2, ELAVL4, CRMP1,
UNC5A, SLC35C1, LOC100192426, ZFYVE27, TBX18, ATXN8OS, CYS1, GALNT6, FOXJ1, KCNJ9, WNT7B, BHMT, SOX11, SLCO5A1, MT1M, SIX1, AVPR1B, TAFA2, IL15RA, FGF13, MAGI2-AS3, MAPK8IP1, CPZ, PCDHGC3, RAB29,
ADAM33, MIR4740, OR2W1, C12orf42, MAB21L2, PROM1, KCNA7, LORICRIN, BBC3, STK32B, FOXA1, FLJ43390, IQCH, STK32A, VSIR, ASCL4, ANOS1, SYCN, GRIN2B, PCSK1N, LRRC55, CACTIN-AS1, BICC1, TRIM9, GLIS3,
ACAN, SKOR1, ITGB3, CDH12, CARD10, CXCL2, RARG, RGS11, SPDYA, NPTX2, INHBB, DYDC2, SNCB, DLX5, MIR219B, CHL1, MIR96, IRX4, CPNE5, TRPC7, HR, SOX21, NIBAN1, STARD8, PPP1R3E,
PLEKHG1, FLJ22184, PSMA1, ADAMTS14, ABCB11, RGS7, SLC7A4, TMEM229B, DBNDD2, HAPLN4, DUSP26, BATF, SLC24A2, MIR153-1, RGL3, SLC22A31, PRDM12, OTP, WNT3A, SHISA3, PPM1E, PLEKHD1, DUSP4, RYR3, VGLL4,
CRYGD, WFDC2, RNF144B, LOC100506757, ZMYND10, IQUB, KCNK1, MTARC2, TSC22D3, CLDN5, CBLN3, CLEC14A, RAB38, LOC100507218, FLJ36777, LOC340357, EPDR1, CLDN7, AGTR1, FAM78A, EN1, LOC100498859, CALCB, BRINP2, MYL2,
KLHL10, ZBTB32, TESMIN, ST6GALNAC5, HOXD8, CCDC170, NBL1, LINC02694, CEND1, FOXD2, OXTR, LOC441177, WNT2, KCNK17, APCDD1L, DLK1, LDHC, ATL1, EGR2, STAG3, EPS8L1, MFAP5, SNTG1, SERTM1, DPY19L2P4,
CRYL1, MIR1224, LOC201617, CYP24A1, KLF9, THPO, ACSL1, TTC39A, CNR1, PTPN5, PDGFRL, BARHL2, SH3RF3, CFAP58, SEMA6D, LHX6, CD83, TNFSF9, CDK5R2, SLC5A8, FOXB1, TSPAN5, GHSR, CALCR, NIPSNAP3B,
GABRA4, ACHE, MAP2, PHYHIPL, MEIS3, B3GNT9, SLC16A11, NID1, MESP2, EPHA1, WNT3, LOC645206, NCMAP, FGF22, EFNB1, HHIP, SYT17, TMEM132D, CDH1, NTF3, MIR3150B, TXNRD3, DOK5, TMEM26, DAPL1,
DCBLD1, C5orf52, LOC643387, SGIP1, PAPLN, RASEF, ISL2, C1QTNF4, CYBRD1, MIR212, DCLK1, HRH2, CDHR1, ALDH1L1, NTSR1, HRK, FZD6, ACTA2, LOC100628307, CTSH, CPVL, LOC100131060, MIR3648-1, NEUROG3, SPX,
TTYH1, CCBE1, RND1, OLFML2B, EYA2, WNT10B, PHETA2, ASS1, LBX1-AS1, LOC100131366, BMAL2, EPHX3, LDLRAD4, RAB6D, LOC285965, CCDC85B, TNFRSF10C, SUSD4, ARHGEF1, DIO3, DIPK1C, IRS4, MARCHF4, MIR193A, GIPR,
SCIN, KLHL29, DAPK2, ELFN2, WDR72, ELOVL7, ACSL6, LRRK2, MIR3150A, POU3F4, HHAT, HENMT1, ACTC1, ALX3, RXRG, HTR1B, RBP7, LOC728643, TNFRSF25, AP5B1, CRH, RBFOX1, RPH3A, ATP8A2, SQOR,
FIBCD1, SLITRK1, PRLHR, PDE2A, NXNL2, NCAM2, HTR2C, ACOT2, GRM1, CIBAR1-DT, MATR3, CD34, LANCL3, FIBIN, PARP8, TNFSF8, LHX3, FZD10-AS1, INSYN1, MNX1-AS1, INSM2, LOC149950, HOMER3, RHOBTB3, URGCP,
CALY, GNAS, F13A1, MIR124-1, NETO1, FRMPD1, GABRA5, SLFN14, SLC4A10, HOXD3, SCRT2, LOC202181, LOC100507064, VSIG2, CCR10, GABRB3, GATA6, ATP2A3, GLRB, EVX1, ANKRD36BP2, FEZF2, ADORA1, ANK3, THBD,
CYP27A1, PRKCB, CHRNA7, SNAI3, EDNRA, CELF5, PAK6-AS1, STAC2, CD14, ACOT4, SPINK2, MIR375, PGM5, SLC6A7, GLT8D2, CLEC7A, LOC643201, EMX2, MAOA, CD160, ZNF804B, ADGRV1, CRIP3, SH3YL1, TFAP2E,
PTCHD1, PNMT, SPACA9, PDK4, CHGB, CHGA, NPAS4, CYP1A1, SHE, MC5R, PNPLA2, GPR149, ANKRD18DP, CHAT, FXYD7, IGF2, KCNK15, SLC15A1, MMP25, AFAP1L1, ANKK1, KCNAB3, METAP1D, TTC9B, PLCL1,
LHX5, COL13A1, SOD3, LINC02872, EPHB1, CD82, RHOD, BNC1, RASL10A, MIR4734, C1QL4, ARHGEF26, SMIM3, SLC5A5, LRP2, PPARA, RPRM, KLK7, GALNT14, WDR31, LOC728392, WRAP73, FOXL1, EIF4E3, CPNE2,
VSTM5, CPE, RGCC, SYT15, H1-0, GDPD5, HAR1A, IL17RB, CD300A, CACNB4, SETD7, PIP5K1B, PTF1A, C6orf118, MAP3K15, ANKRD34B, POU4F2, ADM, PPM1L, GSN, PRELID2, KIAA1614, CFAP100, KIF17, ANKRD44,
TMEM54, SPON1, ECHDC2, FBXL21P, MINAR1, KCND3, TNNI3, CDH11, PHLDA3, DNAH11, FLJ35024, SYT10, ARHGAP8, GALNT3, LOC100144602, TMEM255B, KIRREL2, DMRT1, CLRN2, TNK1, CSF1, RSPH4A, SPOCK1, DLK2, ST8SIA4,
CD9, EPHB6, ADAMTS8, NRXN1, GALNTL6, FKBP5, ELAPOR1, LOC339529, ADAMTS5, MT1IP, KCNV1, CD72, MAML2, SLC18A3, RPP25, PP14571, GRP, MIR4520-2, PRDM8, B4GALNT2, KCNK10, CLMB, MYH13, MGC2889, SEZ6L,
OXCT1, CFAP47, CASR, TSPAN11, PLEKHF1, P2RX5, SYT2, ANKRD63, PNPO, SCAMP5, RASSF4, NEK11, ST8SIA2, PIK3R5, SHISAL2B, NKX2-6, MICAL3, MORC4, GJA3, IL12A, FGF5, EPSTI1, PLEKHA2, NHERF2, TOX2,
NFASC, CGB7, CFAP276, PERP, MAL, ZEB2-AS1, BAALC, LOC149773, LRRTM1, AJAP1, DNASE1L2, ABCB4, NPY5R, SLC8A3, HS3ST3B1, CA12, HLA-H, SLC6A20, PPFIA3, OSBP2, NPM2, TOX3, SSTR4, CRIP1, FAM24B,
KCNG3, LPL, LOC100128071, FRMD3, LOC100288974, LPAR3, ANKRD20A8P, ETV7, MIXL1, PCSK6, TUBB3, ADCYAP1, ITPR3, IL1RAPL2, CRHBP, PRSS56, KIT, NR4A3, PAX5, PRKAA2, PDE5A, SECTM1, MT1E, MAOB, MVB12A,
FAM162B, SH3BGRL2, CNTN4, GLDC, TXNIP, MIR31HG, LOC344595, SLC47A1, KCNB1, LAG3, KLK9, NECAB1, FAM131C, TBXT, SLC44A3, PER3, BCL11B, GGN, NR0B1, NOS1, CYP2A13, SLC17A6, GASK1A, KCNK9, IL20RA,
LINC00265, GABRA3, RMST, AQP8, MT1H, PCDH1, ZEB2, IGFBPL1, MIR3131, PRKCE, PRDM6, GIPC2, CA3, VWA5B2, HS6ST1, KCNK13, LAYN, VWC2, NFKB2, HERC5, CAST, SLC27A6, NEUROD4, MRGPRF, FUT9,
LIPG, VGF, PDZRN3, HCK, SHMT2, FAM201A, NXPH1, GPM6B, LGALS3, GPC5, NTRK3, CRB3, ENPP5, PPP1R14D, SHISA8, OTOP2, ZNF436, ANGPTL4, LOC286189, PLK5, FZD5, LOC375295, TRIM47, CATSPERQ, TMEM145,
PDLIM3, ARHGAP36, CRABP1, SLC1A4, LOC440461, HOXC11, ZDHHC23, CXCL3, F2RL1, FYTTD1, CSMD1, ERICH6B, XK, PYY, SLC13A5, LRFN5, ELAVL2, CAND2, CLEC4G, NACAD, SOX9, KCP, ENTPD2, PTX3, SLC19A3,
TSPAN33, LOC100192378, BEST2, LINC02908, RASD1, GFRA1, NOC2L, POU2F2, ME3, ATP1A3, PRR15, CDC42EP2, AHCY, CHST13, TMEM171, BCAR3, FEZF1, HMX2, AGAP11, ARHGAP20, FGF3, GDF10, HSPA12B, PLXNA4, SOX1,
CACNG8, RASAL1, HDAC9, CFAP95, ALCAM, SNX10, CDH18, COCH, LOC100505622, NFE2L3, PAQR5, GRIN2A, ICAM5, MIAT, PHLDB1, FAM124A, MLLT3, TMEM213, PAX6-AS1, TACSTD2, ALDH1A3, PRDM7, ENPP4, CDCP1, IL12RB2,
LOC100506409, SPOCK2, AIFM2, BHLHE41, NEIL1, SLC6A15, ETS1, MAP7, FLJ32063, AHSG, TCF15, LINC00574, TP73, CHRM2, RAB36, TMEM88, GP5, PHF19, MIR128-2, SOWAHB, ANKRD45, TMPRSS2, MIR137, DACT2, HMGA2,
TAF4B, ITGA8, CCS, ECRG4, CCNP, PDIA3P1, CSMD3, ADRA2A, RSPO2, CCND1, ENO2, DRAXIN, ASCL1, LSMEM2, PLLP, ETHE1, LOC392232, ZNF296, RAB6C, HAPLN2, KLC3, MLKL, LOC402160, TMC6, NEFM,
NKAIN1, B3GAT1, DOCK3, MAGI2, TTYH2, PCNX2, CNIH2, ST6GALNAC2, P2RX6P, SSPOP, AIFM3, ESRG, ZIC4, PTGS1, LOC554223, LRRC3B, MTCL3, KLHL33, VWA1, TGFBI, LAMC3, EPS8, MLPH, RELL2, ZNF488
